Organism: Homo sapiens
Source: TransmiR v3, ChIP-seq

Level 1: binding at a predicted promoter (1):
- hsa-mir-4485

Transcription factor: SMN1 (survival of motor neuron 1, telomeric)
